N-glycan processing
Homo sapiens, Harmonizome dataset GO Biological Process Annotations 2023

The conversion of N-linked glycan (N = nitrogen) structures from the initially transferred oligosaccharide to a mature form, by the actions of glycosidases and glycosyltransferases. The early processing steps are conserved and play roles in glycoprotein folding and trafficking. (Gene Ontology, GO_0006491)

Link: http://amigo.geneontology.org/amigo/term/GO_0006491
Set type: biological process
Association: gene-biological process associations from curated gene annotations
Measurement: association by literature curation

Genes (20):
FUT8, GANAB, GANC, GNPTAB, GNPTG, MAN1A1, MAN1A2, MAN1B1, MAN1C1, MAN2A1, MAN2A2, MGAT4A, MGAT4B, PRKCSH, ST8SIA1, ST8SIA2, ST8SIA3, ST8SIA4, ST8SIA5, ST8SIA6
